Compound: APOGOSSYPOL
Species: Homo sapiens
Database: Probes & Drugs

Targets (4):
- BCL2L2 (BCL2 like 2): biochemical pActivity 5.68
- BCL2L1 (BCL2 like 1): biochemical pActivity 5.43
- BCL2 (BCL2 apoptosis regulator): biochemical pActivity 5.55
- MCL1 (MCL1 apoptosis regulator, BCL2 family member): biochemical pActivity 5.58
